# L-glutamine metabolic process

Organism: Danio rerio
Source: Gene Ontology annotations
Aspect: biological process
Evidence codes: IBA biological aspect of ancestor; IEA electronic annotation

The chemical reactions and pathways involving glutamine, 2-amino-4-carbamoylbutanoic acid.

Genes annotated directly (1):
- cad (carbamoyl-phosphate synthetase 2, aspartate transcarbamylase, and dihydroorotase): involved in, IEA; IBA

Genes annotated directly: involved in, IEA (11):
- asns (asparagine synthetase)
- cps1 (carbamoyl-phosphate synthase 1, mitochondrial)
- ctps1b (CTP synthase 1b)
- gfpt1 (glutamine--fructose-6-phosphate transaminase 1)
- gls2a (glutaminase 2a (liver, mitochondrial))
- gls2b (glutaminase 2b (liver, mitochondrial))
- glsa (glutaminase a)
- glsb (glutaminase b)
- glsl (glutaminase like)
- gmps (guanosine monophosphate synthase)
- pfas (phosphoribosylformylglycinamidine synthase)

Further genes annotated to more specific terms (1):
- glulc (glutamate-ammonia ligase (glutamine synthase) c)

Identifier: GO:0006541
Synonyms: glutamine metabolism
Parent terms: is a proteinogenic amino acid metabolic process
Child terms with annotated genes: L-glutamine catabolic process (3); L-glutamine biosynthetic process (1)
